Organism: Drosophila melanogaster
Source: Alliance of Genome Resources disease annotations
Evidence codes: IEA electronic annotation

Associated genes (1):
- Galphai (G protein alpha subunit i): implicated via orthology, IEA based on GNAT1 (Hsa)

Disease: congenital stationary night blindness autosomal dominant 3
A congenital stationary night blindness characterized by autosomal dominant inheritance that has material basis in heterozygous mutation in the GNAT1 gene on chromosome 3p21.
Identifier: DOID:0110715
Synonyms: CSNBAD3; Nougaret type congenital stationary night blindness
Parent terms: is a congenital stationary night blindness; is a autosomal dominant disease
